Gene list: regulation of dendrite development
Species: Homo sapiens
Database: Harmonizome dataset GO Biological Process Annotations 2023
Description: Any process that modulates the frequency, rate or extent of dendrite development. (Gene Ontology, GO_0050773)
Link: http://amigo.geneontology.org/amigo/term/GO_0050773
Set type: biological process
Association: gene-biological process associations from curated gene annotations
Measurement: association by literature curation

Genes (42):
- CAMK1D (calcium/calmodulin dependent protein kinase ID)
- TNIK (TRAF2 and NCK interacting kinase)
- RAP2A (RAP2A, member of RAS oncogene family)
- DBN1 (drebrin 1)
- SARM1 (sterile alpha and TIR motif containing 1)
- ZDHHC15 (zDHHC palmitoyltransferase 15)
- NEDD4L (NEDD4 like E3 ubiquitin protein ligase)
- BMP7 (bone morphogenetic protein 7)
- MARK1 (microtubule affinity regulating kinase 1)
- NSMF (NMDA receptor synaptonuclear signaling and neuronal migration factor)
- LZTS1 (leucine zipper tumor suppressor 1)
- KNDC1 (kinase non-catalytic C-lobe domain containing 1)
- LRP8 (LDL receptor related protein 8)
- CHRNA3 (cholinergic receptor nicotinic alpha 3 subunit)
- DCC (DCC netrin 1 receptor)
- KIAA0319 (KIAA0319)
- NEDD4 (NEDD4 E3 ubiquitin protein ligase)
- CAMSAP2 (calmodulin regulated spectrin associated protein family member 2)
- BCL11A (BCL11 transcription factor A)
- SDC2 (syndecan 2)
- PACSIN1 (protein kinase C and casein kinase substrate in neurons 1)
- KHDC3L (KH domain containing 3 like, subcortical maternal complex member)
- DAB2IP (DAB2 interacting protein)
- GSK3B (glycogen synthase kinase 3 beta)
- PTN (pleiotrophin)
- ZNF296 (zinc finger protein 296)
- ADGRB3 (adhesion G protein-coupled receptor B3)
- RTN4IP1 (reticulon 4 interacting protein 1)
- CHRNB2 (cholinergic receptor nicotinic beta 2 subunit)
- HECW2 (HECT, C2 and WW domain containing E3 ubiquitin protein ligase 2)
- COBL (cordon-bleu WH2 repeat protein)
- ALK (ALK receptor tyrosine kinase)
- MFSD2A (MFSD2 lysolipid transporter A, lysophospholipid)
- CSMD3 (CUB and Sushi multiple domains 3)
- VLDLR (very low density lipoprotein receptor)
- CDKL5 (cyclin dependent kinase like 5)
- SEMA4D (semaphorin 4D)
- HECW1 (HECT, C2 and WW domain containing E3 ubiquitin protein ligase 1)
- BMP5 (bone morphogenetic protein 5)
- SEZ6 (seizure related 6 homolog)
- RAB17 (RAB17, member RAS oncogene family)
- MGARP (mitochondria localized glutamic acid rich protein)
